Organism: Homo sapiens
Source: Enrichr library Rare Diseases AutoRIF ARCHS4 Predictions
Set type: genes associated with a disease
Resource: https://amp.pharm.mssm.edu/geneshot/

Genes (200):
ABCD1, AKT1, AMDHD2, ANAPC2, ANPEP, ANXA5, AP5B1, AP5Z1, APH1A, ARAP1, ARFGAP1, ARHGDIA, ARHGEF1, ARHGEF11, ARHGEF18, ARHGEF2, ARSA, ASAH1, ATG2A, ATXN2L, BACE2, BCL3, BIRC7, CABLES1, CD68,
CDK2, CHMP4B, CIC, CLASRP, CLCN7, CMTR1, CSK, CSNK1D, CTDSP1, CTSA, CTSD, CTSZ, CYBC1, CYP27A1, CYTH1, DCT, DENND4B, DNM2, DOT1L, DPP7, EHBP1L1, EHD1, ELF4, ELL, EML3,
ERF, EXOC3, FAM167B, FAM53B, FBRS, FCGRT, FLII, FMN1, FURIN, GAA, GAK, GAPDHS, GBA1, GNAI2, GNS, GPAT4, GPNMB, GPR137B, GPR143, GRAMD1A, GRINA, GRN, HDAC10, HELZ2, HEXA,
HLA-A, HMG20B, HS1BP3, IGF2R, INTS1, ISY1-RAB43, ITPKB, KCNAB2, KHNYN, KLF13, LAMP1, LGALS3BP, LMF2, LRCH4, LRP10, MAN2B1, MAN2C1, MAP3K11, MAPKAPK2, MED15, MFSD12, MGAT1, MGAT4B, MITF, MLANA,
MMP17, MOGS, MSC, MVP, MYO9B, N4BP1, NAGLU, NBL1, NFKB2, NINJ1, NUCB1, OCA2, OGFR, OS9, OSGIN1, P2RX7, PACSIN2, PARP10, PEPD, PHACTR1, PHRF1, PLEKHM2, PLEKHO2, PLOD3, PLXNC1,
PMEL, PNPLA6, PPARD, PPP1R9B, PPP6R1, PRKCD, PSAP, PTPN1, PTPN23, PTTG1IP, RAB35, RAB5C, RAPGEF1, RARA, REXO1, RNF19B, RUSF1, SBF1, SBNO2, SDF4, SECTM1, SEPTIN9, SGSH, SH3BP1, SIRPA,
SLC16A6, SLC1A4, SLC24A5, SLC38A10, SLC45A2, SLC4A2, SOX10, SRC, ST3GAL4, ST6GALNAC2, STAT6, STK40, SUN2, TAOK2, TAP1, TBC1D16, TBC1D2B, TCIRG1, TEKTIP1, TEP1, TFAP2A, TGFB1, TGOLN2, TICAM1, TLN1,
TMBIM1, TMEM127, TMEM259, TNFRSF14, TNFRSF1B, TNIP1, TOM1, TPP1, TRAPPC14, TRIM25, TRPM1, TTYH3, TYK2, TYR, TYRP1, UAP1L1, USF2, USP19, VAT1, WDR81, ZC3H12A, ZDHHC5, ZNF316, ZNF865, ZSWIM8

Gene set: Skin cancer non melanoma childhood
